GO term: trehalose-phosphatase activity
Species: Arabidopsis thaliana
Database: Gene Ontology annotations
Description: Catalysis of the reaction: alpha,alpha-trehalose 6-phosphate + H2O = alpha,alpha-trehalose + phosphate.
Identifier: GO:0004805
Synonyms: trehalose phosphatase activity
Parent terms: is a sugar-phosphatase activity
Aspect: molecular function
Evidence codes: IBA biological aspect of ancestor; IDA direct assay; IEA electronic annotation; IGI genetic interaction; IMP mutant phenotype

Genes annotated directly (6):
- TPPB (trehalose-6-phosphate phosphatase): enables, IDA PMID:9681009; IEA; IBA
- TPPE (Haloacid dehalogenase-like hydrolase (HAD) superfamily protein): enables, IDA PMID:24800789; IEA; IBA
- TPPD (Haloacid dehalogenase-like hydrolase (HAD) superfamily protein): enables, IDA PMID:24800789; IEA; IBA
- ATTPS6 (UDP-Glycosyltransferase / trehalose-phosphatase family protein): enables, IGI with SGD:S000002481 PMID:17981987
- ATTPPA (Haloacid dehalogenase-like hydrolase (HAD) superfamily protein): enables, IDA PMID:9681009; IEA; IBA
- TPPH (Haloacid dehalogenase-like hydrolase (HAD) superfamily protein): enables, IDA PMID:24800789; IEA; IBA

Genes annotated directly: enables, IEA; IBA (5):
TPPF, TPPC, TPPG, TPPI, TPPJ

Shown not to apply (7):
- TPS5 (trehalose phosphatase/synthase 5): enables, IMP PMID:19344332
- TPS8 (trehalose-6-phosphatase synthase S8): enables, IGI with SGD:S000002481 PMID:11520870; IMP PMID:19344332
- ATTPS6 : enables, IMP PMID:19344332
- TPS7 (trehalose-phosphatase/synthase 7): enables, IGI with SGD:S000002481 PMID:11520870; IMP PMID:19344332
- TPS11 (trehalose phosphatase/synthase 11): enables, IMP PMID:19344332
- TPS10: enables, IMP PMID:19344332
- TPS9 (trehalose-phosphatase/synthase 9): enables, IMP PMID:19344332
